# abnormal sclera morphology

Organism: Mus musculus
Source: Mouse Genome Informatics, Mammalian Phenotype annotations of single-gene genotypes

any structural anomaly of the fibrous, outer envelope of the eyeball, covering it entirely excepting the segment covered anteriorly by the cornea

Genes whose perturbation gives this phenotype (9):
- Naglu (alpha-N-acetylglucosaminidase (Sanfilippo disease IIIB)): Naglu<tm1Efn>/Naglu<tm1Efn> PMID:17712420
- Adora2a (adenosine A2a receptor): Adora2a<tm1Jfc>/Adora2a<tm1Jfc> PMID:20484596
- Cyp4v3 (cytochrome P450, family 4, subfamily v, polypeptide 3): Cyp4v3<em1Xsu>/Cyp4v3<em1Xsu> PMID:35230417
- Mp (micropinna microphthalmia): Mp/Mp PMID:24348270
- Otx2 (orthodenticle homeobox 2): Otx2<tm1Sia>/Otx2<+> PMID:7590242
- Fmod (fibromodulin): Fmod<tm1Aol>/Fmod<tm1Aol> PMID:12766039
- Prss56 (serine protease 56): Prss56<glcr4>/Prss56<glcr4> PMID:21532570
- Stra6 (stimulated by retinoic acid gene 6): Stra6<tm1.1Jvli>/Stra6<tm1.1Jvli> PMID:24852372
- Serpinc1 (serine (or cysteine) peptidase inhibitor, clade C (antithrombin), member 1): Serpinc1<tm1Dwr>/Serpinc1<tm1Dwr> PMID:14592998

Further genes annotated to more specific terms (2):
Lum Rxra

Identifier: MP:0002698
Synonyms: abnormal sclerotic coat morphology; abnormal sclerotica morphology; abnormal tunica albuginea oculi morphology; abnormal tunica sclerotica morphology
Parent terms: is a abnormal eye morphology
Child terms with annotated genes: sclera thinning (2); absent sclera (1)
